Organism: Homo sapiens
Source: Harmonizome dataset LINCS KinomeScan Kinase Inhibitor Targets
Set type: small molecule
Association: kinase-small molecule associations by percent inhibition of kinase by small molecule
Measurement: chemical bioactivity

Genes (37):
CDKL5, MAPK15, CDK16, GSK3B, CDK2, CDK3, CDK14, CDK7, CDK18, CILK1, MAPK7, ULK1, GSK3A, CDK17, ULK2, CDK5, DYRK1B, CLK2, PAK5, CDKL2, CDK15, CLK4, CLK3, CLK1, DCLK2,
CDK9, DCLK1, PAK4, STK26, PAK6, DCLK3, PHKG2, PAK1, TAOK1, CDKL3, MAK, PHKG1

Gene set: PHA-793887
